Organism: Rattus norvegicus
Source: Alliance of Genome Resources disease annotations
Evidence codes: IEA electronic annotation

Associated genes (4):
- Ifng (interferon gamma): implicated via orthology, IEA based on IFNG (Hsa)
- Il10 (interleukin 10): implicated via orthology, IEA based on IL10 (Hsa)
- Il6 (interleukin 6): implicated via orthology, IEA based on IL6 (Hsa)
- Slc4a1 (solute carrier family 4 member 1 (Diego blood group)): marker via orthology, IEA based on SLC4A1 (Hsa)

Further genes annotated to more specific terms (1):
- G6pd (glucose-6-phosphate dehydrogenase)

Disease: glucosephosphate dehydrogenase deficiency
A carbohydrate metabolic disorder that is characterized by abnormally low levels of glucose-6-phosphate dehydrogenase (abbreviated G6PD or G6PDH).
Identifier: DOID:2862
Synonyms: deficiency of G-6PD; deficiency of glucose 6 phosphate dehydrogenase; G6PD deficiencies; G6PD Deficiency; Glucose-6-Phosphate Dehydrogenase Deficiencies; Glucose 6 Phosphate Dehydrogenase Deficiency
Parent terms: is a carbohydrate metabolic disorder; is a congenital hemolytic anemia
Child terms with annotated genes: favism (1)
